GO term: negative regulation of connective tissue growth factor production
Species: Rattus norvegicus
Database: Gene Ontology annotations
Description: Any process that stops, prevents, or reduces the frequency, rate, or extent of connective tissue growth factor production.
Identifier: GO:0032683
Synonyms: down regulation of connective tissue growth factor production; down-regulation of connective tissue growth factor production; downregulation of connective tissue growth factor production; negative regulation of CCN2 production; negative regulation of CTGF production; negative regulation of Fisp12 production
Parent terms: is a negative regulation of cytokine production; is a regulation of connective tissue growth factor production
Regulates: negatively regulates connective tissue growth factor production
Aspect: biological process
Evidence codes: ISO sequence orthology

Genes annotated directly (1):
- Slc2a10 (solute carrier family 2 member 10): acts upstream of or within, ISO
